palmoplantar keratoderma-esophageal carcinoma syndrome
Xenopus laevis, Alliance of Genome Resources disease annotations

A syndrome characterized by palmoplantar keratoderma and esophageal cancer that has material basis in heterozygous mutation in the RHBDF2 gene on chromosome 17q25.1.

Identifier: DOID:0111506
Synonyms: Bennion-Patterson syndrome; Howell Evans syndrome; keratosis palmaris et plantaris with esophageal cancer; keratosis palmoplantaris-esophageal carcinoma syndrome; keratosis palmoplantaris with esophageal cancer; palmoplantar hyperkeratosis-esophageal carcinoma syndrome
Parent terms: is a autosomal dominant disease; is a syndrome; is a palmoplantar keratosis; is a esophageal cancer
Evidence codes: IEA electronic annotation

Associated genes (2):
- rhbdf2.L (rhomboid 5 homolog 2 L homeolog): implicated via orthology, IEA based on RHBDF2 (Hsa)
- rhbdf2.S (rhomboid 5 homolog 2 S homeolog): implicated via orthology, IEA based on RHBDF2 (Hsa)
